abacavir
Homo sapiens, DSigDB

Evidence: approved drug, PubChem bioassay activity

Targets (3):
- ABCC1 (ATP binding cassette subfamily C member 1 (ABCC1 blood group))
- ABCC2 (ATP binding cassette subfamily C member 2)
- ABCC3 (ATP binding cassette subfamily C member 3)
